Organism: Homo sapiens
Source: Probes & Drugs

Targets (10):
- CHRNA3 (cholinergic receptor nicotinic alpha 3 subunit): cellular pActivity 5.07
- CHRNA1 (cholinergic receptor nicotinic alpha 1 subunit): cellular pActivity 4.48
- CHRNB2 (cholinergic receptor nicotinic beta 2 subunit): cellular pActivity 5.22
- CHRNA4 (cholinergic receptor nicotinic alpha 4 subunit): cellular pActivity 4.19
- SLC6A2 (solute carrier family 6 member 2): cellular pActivity 5.95
- CHRNG (cholinergic receptor nicotinic gamma subunit): cellular pActivity 4.48
- SLC6A3 (solute carrier family 6 member 3): cellular pActivity 5.58
- CHRND (cholinergic receptor nicotinic delta subunit): cellular pActivity 4.48
- CHRNB1 (cholinergic receptor nicotinic beta 1 subunit): cellular pActivity 4.48
- CHRNB4 (cholinergic receptor nicotinic beta 4 subunit): cellular pActivity 4.19

Compound: PD178000
